# EBF3 (EBF transcription factor 3)

Organism: Homo sapiens
Source: ChEA3 tissue library, heart
Content: genes co-expressed with the factor in samples of this tissue

Co-expressed genes (300):
EBF2 EBF1 EPS8 CNRIP1 RNASEL PDE1A TGFBR2 FBXL3 PCGF5 DPYSL2 HCFC2 PDE7B CTSO RFTN2 DDX60 FAM120A ZNF25 CORO2B CYTH3 MDFIC VAMP4 TRIM38 INMT IFIT5 PDE8A
RBMS3 MAP4K3 AHR BIVM USP40 IFNAR1 CYP4V2 KCTD18 GTPBP10 ECM2 PRRX1 ARNT IL15 NR3C1 KLHDC1 SOS2 RAB22A MEOX2 COL5A3 SLFN11 PNPO CCDC50 GASK1B SLC16A4 JAK1
RPS6KA2 PARP9 SNTB2 LHFPL6 ZMYM6 BTN3A3 UBR2 ZHX1 TMOD2 ZMYND11 IRAK4 ATL3 CD109 DCN NFIB TENT2 PTPRM TANK LIX1L SEC22C WDR47 TRIM4 PURA ARHGAP25 ESYT2
NEK7 CPQ ZNF585B RAB30 MFSD6 CLK4 TOR1AIP1 EPAS1 TEP1 ARHGAP21 ACVRL1 CASP4 NEGR1 FCHO2 MBD2 ZNF224 FAM114A2 NID1 MTMR10 JMY ZNF662 HFE NCAM2 ARHGEF10 NOTCH3
SH3D19 MINDY2 SP100 NIPAL2 MTM1 SMARCA2 RABGEF1 PID1 TRUB1 ANGPTL1 GIT2 SOCS5 PUS10 MAML2 RECQL KITLG JADE2 LMBRD2 LPAR1 CHURC1 CGAS VCPIP1 TMEM47 PTGER4 DDX60L
FOXN2 LGALS3 VPS36 MIER1 ADGRB3 PIK3CA SLC25A32 PRIMPOL ABCA6 HEATR5B TCEANC FBXO28 TACC1 SOX9 MFN1 MBTPS1 DNAJC24 EEIG2 ADCY3 STRN3 ITPR1 STAM2 SH2B3 BMAL1 PAN3
C6orf89 EEA1 PLXNC1 SETD7 RUFY2 NFKB1 LYRM7 MAP7D3 ESR1 FHIP2A CCDC102B DCTN4 LAMA3 STYX KATNAL1 MAT2B C7 RASSF9 IL33 ZNF568 ARPIN DUSP1 CRACR2A SNX18 SAMD8
SLC14A1 KAT2B GPNMB CEP112 RBM43 DOCK6 PLPP1 ABCC9 UBR1 DPP8 STXBP3 BICRAL EPHX1 STARD8 PDE5A PCDH12 LAMA2 KIAA1755 FNIP1 LIMCH1 PPP3CB CYP7B1 SOS1 QNG1 DNAAF9
MAP3K2 KIF5B FCHSD2 ZNF461 CREBL2 POU6F1 IGIP RNF13 IFT46 BMPR2 ACER2 CSGALNACT1 PAG1 PARP14 SLC35F5 CHM MRPS10 NFIA LRRC58 CALHM2 TMEM131L NAPG ANKRD27 SLC33A1 FLT3LG
NPHP3 IKZF2 ZC3H12C SPAG9 CEP44 ANKAR ZNF654 APOL3 TGFBR3 UBE3C ANKRD29 TBC1D12 RAB8B CNEP1R1 MAB21L1 COL15A1 TRAPPC8 CAV2 GOLGA1 COXFA4L2 DNAJC3 TRMT2B UBE4A RUNDC3B MAN1A1
NRP1 GGT5 ARB2A HECW2 ATXN1 RASA2 PLEC ZNF248 SEPTIN4 BICD2 APBB2 RELCH ZNF132 IFIH1 PEX3 AHNAK NR1D2 ZFAND4 TAOK3 BRD10 BTN3A2 PHLDB1 TUBE1 SPRY1 GLT8D2
USP45 TRAK2 RABL3 PHLDB2 MKLN1 ZNF234 ANKRD44 REEP3 EDEM3 ZNF37A ZYG11B GK5 POLR2M USO1 CDH23 ITM2A STX7 CDKN2C NEK10 ZBTB38 KLC1 COG3 RBL2 CYGB ZXDA
